# mitotic recombination (GO:0006312)

Organism: Caenorhabditis elegans
Source: WormEnrichr library GO Biological Process AutoRIF Predicted zscore
Set type: genes predicted for the term from their co-expression with genes already linked to it

Genes (200):
nos-1, T13F2.6, smgl-2, gei-14, icp-1, rrf-3, asps-1, athp-2, cdc-25.1, ani-1, rad-51, ctf-4, mre-11, hcp-4, apc-1, mip-2, gla-3, set-24, usp-46, brf-1, dscc-1, rad-50, wee-1.3, tim-1, pold-1,
polq-1, deps-1, hrpk-2, egg-3, ima-2, hpo-40, spn-4, rod-1, F52B5.2, C27F2.7, pid-5, C49F5.6, klc-1, duo-3, C28A5.1, C08F8.3, F55A11.4, usip-1, cyk-4, ZK809.5, B0001.2, zim-3, Y119C1A.1, W03C9.2, rev-3,
smc-4, R06C7.2, F26G1.1, drsh-1, T26A5.2, dna-2, wago-1, glh-3, fem-3, ztf-1, rad-54.L, alg-5, W05F2.6, smc-5, aka-1, pig-1, cec-10, smc-6, H31G24.3, C13G5.2, sin-3, dsb-2, msh-2, H04D03.2, lin-54,
htp-3, mes-4, set-14, C16C8.12, pash-1, orc-1, cdt-2, rmh-1, rsa-2, isw-1, K12D12.5, msh-6, ints-4, lotr-1, spd-2, tbcd-1, R07B7.2, rtel-1, ythc-2, ari-1.4, F56D2.2, gld-3, clk-2, rpb-3, usp-48,
har-2, cpg-4, lex-1, tdpt-1, eri-1, ntl-2.2, nefr-1, sumv-1, rpap-2, xpf-1, ints-7, ani-2, hsr-9, memi-2, zyg-9, fbxa-206, msh-5, scc-1, snpc-1.2, ulp-1, hcp-1, C50F2.2, T24D1.2, F57C9.4, hop-1,
npp-10, spd-5, zif-1, D1044.6, bath-2, K09E3.7, memi-1, bath-30, mip-1, dog-1, klp-19, nfx-1, set-5, pgap-1, orc-4, hpr-17, daf-18, inx-22, mut-7, dom-3, fsn-1, egc-2, nemp-1, sqv-5, citk-2,
sun-1, xnd-1, cpb-3, him-1, C50B6.3, glp-1, ints-2, duo-1, nop-1, npp-15, T07C4.3, him-17, aap-1, F46B6.5, C16C8.16, F26A1.1, R119.1, plk-1, mbtr-1, C30G12.6, syp-5, npp-14, inx-14, wdr-5.3, mcm-10,
ctnb-1, puf-8, Y43E12A.3, gon-14, snpc-4, rcor-1, cas-2, mex-5, gon-4, ztf-8, heri-1, K11H3.4, T05F1.2, exo-1, W06B4.1, pole-1, ima-1, rga-3, C17G10.1, hira-1, nmy-2, oops-1, C50E3.5, tbc-2, ZK973.1
